Organism: Homo sapiens
Source: Blood transcription modules (Li and others, 2014)

Genes (51):
- ANAPC10 (anaphase promoting complex subunit 10)
- ATR (ATR checkpoint kinase)
- BUB1 (BUB1 mitotic checkpoint serine/threonine kinase)
- BUB1B (BUB1 mitotic checkpoint serine/threonine kinase B)
- CCNA2 (cyclin A2)
- CCNB1 (cyclin B1)
- CCNB2 (cyclin B2)
- CCNE1 (cyclin E1)
- CCNE2 (cyclin E2)
- CDC20 (cell division cycle 20)
- CDC23 (cell division cycle 23)
- CDC25A (cell division cycle 25A)
- CDC25C (cell division cycle 25C)
- CDC45 (cell division cycle 45)
- CDC6 (cell division cycle 6)
- CDC7 (cell division cycle 7)
- CDK1 (cyclin dependent kinase 1)
- CDK2 (cyclin dependent kinase 2)
- CDK4 (cyclin dependent kinase 4)
- CDKN1A (cyclin dependent kinase inhibitor 1A)
- CDKN1B (cyclin dependent kinase inhibitor 1B)
- CDKN2A (cyclin dependent kinase inhibitor 2A)
- CDKN2C (cyclin dependent kinase inhibitor 2C)
- CHEK1 (checkpoint kinase 1)
- CHEK2 (checkpoint kinase 2)
- DBF4 (DBF4-CDC7 kinase regulatory subunit)
- E2F1 (E2F transcription factor 1)
- E2F2 (E2F transcription factor 2)
- E2F5 (E2F transcription factor 5)
- ESPL1 (extra spindle pole bodies like 1, separase)
- HDAC2 (histone deacetylase 2)
- MAD2L1 (mitotic arrest deficient 2 like 1)
- MCM2 (minichromosome maintenance complex component 2)
- MCM3 (minichromosome maintenance complex component 3)
- MCM4 (minichromosome maintenance complex component 4)
- MCM5 (minichromosome maintenance complex component 5)
- MCM6 (minichromosome maintenance complex component 6)
- MCM7 (minichromosome maintenance complex component 7)
- PCNA (proliferating cell nuclear antigen)
- PKMYT1 (protein kinase, membrane associated tyrosine/threonine 1)
- PLK1 (polo like kinase 1)
- PTTG1 (PTTG1 regulator of sister chromatid separation, securin)
- RAD21 (RAD21 cohesin complex component)
- RBL1 (RB transcriptional corepressor like 1)
- RBL2 (RB transcriptional corepressor like 2)
- SKP2 (S-phase kinase associated protein 2)
- SMC1A (structural maintenance of chromosomes 1A)
- SMC3 (structural maintenance of chromosomes 3)
- TFDP1 (transcription factor Dp-1)
- TTK (TTK protein kinase)
- WEE1 (WEE1 G2 checkpoint kinase)

Module: cell cycle (III) (M103)
